# SMC loading complex (GO:0032116)

Organism: Homo sapiens
Source: miEAA, GO Annotations indirect mature

microRNAs (40):
hsa-let-7a-5p, hsa-let-7b-5p, hsa-let-7c-3p, hsa-miR-1182, hsa-miR-136-5p, hsa-miR-1827, hsa-miR-183-5p, hsa-miR-18a-3p, hsa-miR-21-5p, hsa-miR-210-3p, hsa-miR-2467-3p, hsa-miR-300, hsa-miR-30b-5p, hsa-miR-3176, hsa-miR-3190-5p, hsa-miR-369-3p, hsa-miR-3922-3p, hsa-miR-3936, hsa-miR-421, hsa-miR-4435, hsa-miR-4436a, hsa-miR-4436b-3p, hsa-miR-4632-5p, hsa-miR-4666b, hsa-miR-4700-3p,
hsa-miR-4738-5p, hsa-miR-4760-3p, hsa-miR-4779, hsa-miR-5000-3p, hsa-miR-5689, hsa-miR-604, hsa-miR-615-3p, hsa-miR-647, hsa-miR-664a-3p, hsa-miR-6735-5p, hsa-miR-6762-3p, hsa-miR-6842-3p, hsa-miR-6879-5p, hsa-miR-7843-5p, hsa-miR-92a-3p
